nuclear exosome targeting complex
Arabidopsis thaliana, Gene Ontology annotations

A protein-containing complex that functions with the RNA exosome and contributes to the degradation of abberant transcripts.

Identifier: GO:0062141
Synonyms: NEXT complex
Parent terms: is a nuclear protein-containing complex
Aspect: cellular component
Evidence codes: ISS sequence or structural similarity

Genes annotated directly (3):
- AT1G67210 (Proline-rich spliceosome-associated (PSP) family protein / zinc knuckle (CCHC-type) family protein): part of, ISS PMID:25144737
- AT4G10110 (RNA-binding (RRM/RBD/RNP motifs) family protein): part of, ISS PMID:25144737
- AT5G38600 (Proline-rich spliceosome-associated (PSP) family protein / zinc knuckle (CCHC-type) family protein): part of, ISS PMID:25144737
